# YBX3 (Y-box binding protein 3)

Organism: Homo sapiens
Source: ChEA3 tissue library, prostate
Content: genes co-expressed with the factor in samples of this tissue

Co-expressed genes (300):
KLF6, EMP1, NDEL1, NFKBIZ, IRF1, VMP1, RP11-631M6.3, ATP5PDP4, RP11-437B10.1, AC010240.2, FOSB, ZFP36, RASGEF1B, RIMKLB, SLC2A3, FAM133B, LOC102724594, NPIPB4, ITPKC, RPGR, MMP19, GEM, MAML2, ATF3, CEP95,
NR4A3, BHLHE40, FUS, CHD2, NDE1, LRRTM2, ADAMTSL4, SECISBP2, EGR1, AC009060.1, ETF1P2, NR4A2, ADAMTS4, RP11-347C12.1, AOPEP, PLEKHA1, ITGA5, WEE1, ADAMTS9, FOSL2, RP11-613M10.9, REL, MIDEAS, DIP2C-AS1, RPL29P14,
ZNF331, SPATA31G1, RP11-745A24.1, RUFY3, SMG1P7, CACNB2, SCHIP1, FRMD4B, SMG6, RORA, EGR2, SPDYA, MCL1, SMG1, ARIH1, CARINH, AC017081.1, AC017081.3, PCSK7, ZNF655, AC159540.14, TPM4, STAG3, ATXN7, EGR3,
TATDN1P1, ACOT11, ZNF277, ATXN3, PRSS48, BTG2, SOCS2, ELF2, ZNF274, RP11-391L3.5, KATNAL2, AF111168.1, AMN1, CFLAR, LRCH1, KLF8, RIC3, RP11-16E23.4, ATP6V0E1P1, REV3L, RFX2, CYB5R4, RGPD8, HELB, AHI1,
EVA1C, USP53, ABCA8, SLC25A27, TVP23C, FOXO1, RGPD6, SOCS3, BAZ2B, LPAR6, WSB1, AKR1B15, RP11-274B21.1, CRISPLD2, PRKCH, RP11-420A21.1, MTUS1, PDE6A, CAST, PLAGL1, GSAP, ERC1, GOLGA2P5, ABCA5, FOS,
PTCHD1, TRIB1, RRBP1, KDM6B, POC1B, PDLIM3, PDE7A, NFX1, RNF152, PLEKHA5, ZSWIM4, PPP1R12B, RBFOX3, ZNF562, AC092881.1, RP11-9J18.1, HSPD1P11, AASS, RP11-117N2.2, WDR27, GPR183, NFATC2, DENND4A, DST, AC079753.4,
PIEZO2, LUC7L, TRAF3IP2, TIPARP, TSC22D2, SHPRH, RBM47, FBXW4P1, SYTL4, S1PR3, SAMD4A, MARK2P8, ALPK1, SLMAP, PITPNC1, PER2, PNISR, SMG1P3, RPS12P26, GADD45B, BCL2, IL4R, HIPK3, TCF7L2, PALLD,
NFATC1, N4BP2L1, CHP2, RAP1B, SOD2, SIK3, ZNF460, N4BP2L2, TRIM38, FBXO32, SLC68A2P, RPL4P6, RGPD5, ANKLE1, MYORG, RP11-315D13.1, FNBP4, NRIP2, CLEC2D, DNHD1, COA1, LHFPL5, WTIP, WDFY2, ATXN1,
SPACA6, AP000347.2, HSD17B2, PIGA, TGIF1, SLC22A5, NEDD9, CNKSR3, DMD, ZNF571, ANKRD36, SYT2, SHROOM4, FRMD4A, ARID1B, PLEKHG2, ZMAT1, AC073333.1, RP11-254B13.4, HSPE1P28, ADGRE2, RNF144B, CATSPER2, AC109486.1, PHLDB1,
MKRN5P, CASP4, ENOSF1, SYT15, TACC2, HYPK, LINC02898, PHYKPL, PHLDB2, ITPRIP, KMT2A, MTCYBP3, LARGE1, USP31, YPEL2, MFSD1P1, AKAP13, SPATA6L, DMTF1, DLC1, PARP6, PMM2, TCF7, SVIL, INO80D,
BEST1, CC2D2A, ARMCX4, TMEM14EP, TCF4, HIC1, KCNJ10, REV1, TSPYL2, FCF1P5, EHBP1L1, DCLK1, ANKDD1A, MBD5, TRA2A, PELI1, AC008072.1, CCDC125, ZNF292, ALG11, CDH19, CRTC3, PARP11, NHSL2, RIPOR3,
HSPE1P26, CCDC9, RP11-731D1.1, CHD7, STAT5A, OLA1P3, CA5B, AQP7, APOLD1, ETV6, ABCA9, ARHGAP10, SYNE1, BCL6, LRRFIP1, VPS36, MYO9A, PARVA, TAS2R30, CHD1, AMPD3, ALOX12P2, LRRFIP2, SYNE2, PLA2R1
